# negative regulation of endocytosis

Organism: Mus musculus
Source: Gene Ontology annotations
Aspect: biological process
Evidence codes: IBA biological aspect of ancestor; IDA direct assay; IEA electronic annotation; IMP mutant phenotype; ISO sequence orthology; ISS sequence or structural similarity

Any process that stops, prevents, or reduces the frequency, rate or extent of endocytosis.

Genes annotated directly (16):
- Pacsin1 (protein kinase C and casein kinase substrate in neurons 1): acts upstream of or within, IDA PMID:11082044 | involved in, IEA
- Mctp1 (multiple C2 domains, transmembrane 1): involved in, ISO; IEA
- Ank3 (ankyrin 3, epithelial): involved in, ISO
- Snx33 (sorting nexin 33): involved in, IEA; ISO
- Noc4l (NOC4 like): involved in, IMP PMID:34675215
- Scamp5 (secretory carrier membrane protein 5): involved in, IEA; ISO
- Pacsin2 (protein kinase C and casein kinase substrate in neurons 2): acts upstream of or within, IDA PMID:11082044 | involved in, IEA
- Snph (syntaphilin): acts upstream of or within, ISO
- Syt11 (synaptotagmin XI): involved in, IDA PMID:29311685; ISO
- Mtmr2 (myotubularin related protein 2): involved in, ISO; IEA
- Lrsam1 (leucine rich repeat and sterile alpha motif containing 1): involved in, ISS; IEA; ISO
- Rubcn (RUN domain and cysteine-rich domain containing, Beclin 1-interacting protein): involved in, IBA; IEA; ISO
- Pacsin3 (protein kinase C and casein kinase substrate in neurons 3): acts upstream of or within, IDA PMID:11082044 | involved in, IMP PMID:16627472; IEA
- Epha3 (Eph receptor A3): involved in, ISO
- Lgals3 (lectin, galactose binding, soluble 3): involved in, IMP PMID:19706535; IBA; ISO
- Abca7 (ATP-binding cassette, sub-family A member 7): involved in, IMP PMID:26260791

Further genes annotated to more specific terms (59):
- Abca2 (ATP-binding cassette, sub-family A member 2)
- Adipoq (adiponectin, C1Q and collagen domain containing)
- Ankrd13a (ankyrin repeat domain 13a)
- Ankrd13b (ankyrin repeat domain 13b)
- Ankrd13d (ankyrin repeat domain 13 family, member D)
- Anxa2 (annexin A2)
- Apoc1 (apolipoprotein C-I)
- Apoc2 (apolipoprotein C2)
- Apoc3 (apolipoprotein C-III)
- Appl1 (adaptor protein, phosphotyrosine interaction, PH domain and leucine zipper containing 1)
- Atg3 (autophagy related 3)
- Atg5 (autophagy related 5)
- Atg7 (autophagy related 7)
- Atxn2 (ataxin 2)
- B2m (beta-2 microglobulin)
- Cav1 (caveolin 1, caveolae protein)
- Cd300a (CD300A molecule)
- Cd300lf (CD300 molecule like family member F)
- Cd47 (CD47 antigen (Rh-related antigen, integrin-associated signal transducer))
- Cnn2 (calponin 2)
- Csk (c-src tyrosine kinase)
- Dlg4 (discs large MAGUK scaffold protein 4)
- Dysf (dysferlin)
- Fcgr2b (Fc receptor, IgG, low affinity IIb)
- Fmr1 (fragile X messenger ribonucleoprotein 1)
- Hmgb1 (high mobility group box 1)
- Lrpap1 (low density lipoprotein receptor-related protein associated protein 1)
- Lrrtm1 (leucine rich repeat transmembrane neuronal 1)
- Lrrtm2 (leucine rich repeat transmembrane neuronal 2)
- Necab2 (N-terminal EF-hand calcium binding protein 2)
- Neu3 (neuraminidase 3)
- Nr1h2 (nuclear receptor subfamily 1, group H, member 2)
- Nr1h3 (nuclear receptor subfamily 1, group H, member 3)
- Pcsk9 (proprotein convertase subtilisin/kexin type 9)
- Picalm (phosphatidylinositol binding clathrin assembly protein)
- Pip4p2 (phosphatidylinositol-4,5-bisphosphate 4-phosphatase 2)
- Plscr1 (phospholipid scramblase 1)
- Prom2 (prominin 2)
- Prtn3 (proteinase 3)
- Pten (phosphatase and tensin homolog)
- Rabgef1 (RAB guanine nucleotide exchange factor (GEF) 1)
- Rack1 (receptor for activated C kinase 1)
- Rin3 (Ras and Rab interactor 3)
- Sdcbp (syndecan binding protein)
- Sftpd (surfactant associated protein D)
- Sh3gl3 (SH3-domain GRB2-like 3)
- Siglece (sialic acid binding Ig-like lectin E)
- Sirpa (signal-regulatory protein alpha)
- Sirpb1a (signal-regulatory protein beta 1A)
- Sirpb1b (signal-regulatory protein beta 1B)
- Sirpb1c (signal-regulatory protein beta 1C)
- Snx3 (sorting nexin 3)
- Stx1b (syntaxin 1B)
- Tgfb1 (transforming growth factor, beta 1)
- Tlr2 (toll-like receptor 2)
- Tsc2 (TSC complex subunit 2)
- Ubqln2 (ubiquilin 2)
- Unc119 (unc-119 lipid binding chaperone)
- Wdr54 (WD repeat domain 54)

Identifier: GO:0045806
Synonyms: down regulation of endocytosis; down-regulation of endocytosis; downregulation of endocytosis
Parent terms: is a regulation of endocytosis; is a negative regulation of transport; is a negative regulation of cellular component organization
Regulates: negatively regulates endocytosis
Child terms with annotated genes: negative regulation of receptor-mediated endocytosis (29); negative regulation of pinocytosis (6); negative regulation of phagocytosis (28); negative regulation of synaptic vesicle endocytosis (1); negative regulation of caveolin-mediated endocytosis (2)
